Disease: pseudoachondroplasia
Species: Homo sapiens
Database: GenCC gene-disease validity submissions
Identifier: MONDO:0008322

Genes (1):
- COMP (cartilage oligomeric matrix protein): definitive (autosomal dominant, Illumina) PMID:3314506 PMID:6987200; limited (unknown, Labcorp Genetics (formerly Invitae)) PMID:28685811; strong (autosomal dominant, Labcorp Genetics (formerly Invitae)) PMID:12024046 PMID:12483304; supportive (autosomal dominant, Orphanet) PMID:20301660
